GO term: osteoblast differentiation
Species: Canis lupus familiaris
Database: Gene Ontology annotations
Description: The process whereby a relatively unspecialized cell acquires the specialized features of an osteoblast, a mesodermal or neural crest cell that gives rise to bone.
Identifier: GO:0001649
Synonyms: osteoblast cell differentiation
Parent terms: is a cell differentiation; part of ossification
Child terms with annotated genes: osteoblast fate commitment (1); osteoblast development (4)
Aspect: biological process
Evidence codes: IBA biological aspect of ancestor; IEA electronic annotation; ISS sequence or structural similarity

Genes annotated directly (4):
- MSX2 (msh homeobox 2): involved in, ISS
- MYOC (myocilin): involved in, ISS; IBA; IEA
- BGLAP (bone gamma-carboxyglutamate protein): involved in, IBA; IEA
- CCL3 (chemokine (C-C motif) ligand 3): involved in, ISS

Genes annotated directly: involved in, IEA (30):
ACVR1, BMP3, BMP4, BMP7, BMPR1A, BMPR2, CCN4, COL1A1, CTNNB1, DLX5, EPHA2, FHL2, FIGNL1, GDF10, GLIS1, IGFBP2, IGFBP3, LEF1, LGR4, MAP2K6, NOG, PANX3, PTPRB, RUNX2, SFRP1,
SMAD5, SNAI1, SNAI2, SPP1, TMT1A

Further genes annotated to more specific terms (5):
ACHE, LIMD1, PTHLH, SH3PXD2B, TNN
